# preprotein binding

Organism: Pseudomonas aeruginosa PAO1
Source: Gene Ontology annotations
Aspect: molecular function
Evidence codes: IBA biological aspect of ancestor

Binding to a preprotein, the unprocessed form of a protein destined to undergo co- or post-translational processing.

Genes annotated directly (1):
- secB (preprotein translocase subunit SecB): enables, IBA

Identifier: GO:0070678
Synonyms: unprocessed protein binding
Parent terms: is a protein binding
